Organism: Homo sapiens
Source: DGIdb

Targets (8):
- CYP1A2 (cytochrome P450 family 1 subfamily A member 2): DTC
- CYP2C19 (cytochrome P450 family 2 subfamily C member 19): DTC
- EHMT2 (euchromatic histone lysine methyltransferase 2): DTC
- HTR1B (5-hydroxytryptamine receptor 1B): agonist; GuideToPharmacology
- HTR1D (5-hydroxytryptamine receptor 1D): agonist; GuideToPharmacology
- HTR2A (5-hydroxytryptamine receptor 2A): agonist; GuideToPharmacology
- HTR2B (5-hydroxytryptamine receptor 2B): agonist; GuideToPharmacology
- HTR2C (5-hydroxytryptamine receptor 2C): agonist; GuideToPharmacology

Compound: CGS-12066
